Organism: Homo sapiens
Source: MSigDB 2026.2.Hs, GO biological process

Members (8):
BMP2, MIR1-1, IGFBP5, CILP, BMP5, INPPL1, NKX3-1, MIR29C

Gene list: GOBP_NEGATIVE_REGULATION_OF_INSULIN_LIKE_GROWTH_FACTOR_RECEPTOR_SIGNALING_PATHWAY
negative regulation of insulin-like growth factor receptor signaling pathway
Exact source: GO:0043569
